# Tryptophan catabolism

Organism: Homo sapiens
Source: Harmonizome dataset Reactome Pathways 2024
Set type: pathway
Association: protein-pathway associations from curated pathways
Measurement: association by literature curation

disease cluster belonging to disease group unknown (Genetic Association Database)

Genes (14):
- AADAT (aminoadipate aminotransferase)
- ACMSD (aminocarboxymuconate semialdehyde decarboxylase)
- AFMID (arylformamidase)
- HAAO (3-hydroxyanthranilate 3,4-dioxygenase)
- IDO1 (indoleamine 2,3-dioxygenase 1)
- IDO2 (indoleamine 2,3-dioxygenase 2)
- KMO (kynurenine 3-monooxygenase)
- KYAT1 (kynurenine aminotransferase 1)
- KYAT3 (kynurenine aminotransferase 3)
- KYNU (kynureninase)
- SLC36A4 (solute carrier family 36 member 4)
- SLC3A2 (solute carrier family 3 member 2)
- SLC7A5 (solute carrier family 7 member 5)
- TDO2 (tryptophan 2,3-dioxygenase)

Link: https://reactome.org/PathwayBrowser/#/R-HSA-71240
